Disease: Metabolic acidosis
Species: Homo sapiens
Database: DisGeNET, all sources
UMLS: C0220981
Class: Pathologic Function

Score 0.3 or more (3):
NFE2L2, SLC4A1, SLC9A4

Score 0.1 to 0.3 (82):
- DAB2 (DAB adaptor protein 2)
- EDN1 (endothelin 1)
- MYH9 (myosin heavy chain 9)
- SLC38A3 (solute carrier family 38 member 3)
- RHCG (Rh family C glycoprotein)
- ACADM (acyl-CoA dehydrogenase medium chain)
- ACADVL (acyl-CoA dehydrogenase very long chain)
- ACAT1 (acetyl-CoA acetyltransferase 1)
- AGXT (alanine--glyoxylate aminotransferase)
- ALDOB (aldolase, fructose-bisphosphate B)
- AUH (AU RNA binding methylglutaconyl-CoA hydratase)
- BCS1L (BCS1 ubiquinol-cytochrome c reductase complex chaperone)
- C1QBP (complement C1q binding protein)
- CA5A (carbonic anhydrase 5A)
- CACNA1S (calcium voltage-gated channel subunit alpha1 S)
- CYP11B2 (cytochrome P450 family 11 subfamily B member 2)
- DLD (dihydrolipoamide dehydrogenase)
- DPYS (dihydropyrimidinase)
- EHHADH (enoyl-CoA hydratase and 3-hydroxyacyl CoA dehydrogenase)
- FBP1 (fructose-bisphosphatase 1)
- FH (fumarate hydratase)
- SLC37A4 (solute carrier family 37 member 4)
- GALT (galactose-1-phosphate uridylyltransferase)
- GCDH (glutaryl-CoA dehydrogenase)
- GK (glycerol kinase)
- HSD17B10 (hydroxysteroid 17-beta dehydrogenase 10)
- HLCS (holocarboxylase synthetase)
- HMGCL (3-hydroxy-3-methylglutaryl-CoA lyase)
- HPD (4-hydroxyphenylpyruvate dioxygenase)
- IVD (isovaleryl-CoA dehydrogenase)
- LCT (lactase)
- NR3C2 (nuclear receptor subfamily 3 group C member 2)
- ALDH6A1 (aldehyde dehydrogenase 6 family member A1)
- MYO5B (myosin VB)
- NDUFA2 (NADH:ubiquinone oxidoreductase subunit A2)
- NDUFA6 (NADH:ubiquinone oxidoreductase subunit A6)
- NDUFA9 (NADH:ubiquinone oxidoreductase subunit A9)
- NDUFB8 (NADH:ubiquinone oxidoreductase subunit B8)
- NDUFV1 (NADH:ubiquinone oxidoreductase core subunit V1)
- OGDH (oxoglutarate dehydrogenase)
- PRDX1 (peroxiredoxin 1)
- PCCA (propionyl-CoA carboxylase subunit alpha)
- PCCB (propionyl-CoA carboxylase subunit beta)
- SLC25A3 (solute carrier family 25 member 3)
- RYR1 (ryanodine receptor 1)
- SCNN1A (sodium channel epithelial 1 subunit alpha)
- SCNN1B (sodium channel epithelial 1 subunit beta)
- SCNN1G (sodium channel epithelial 1 subunit gamma)
- SLC5A1 (solute carrier family 5 member 1)
- STX3 (syntaxin 3)
- TUFM (Tu translation elongation factor, mitochondrial)
- UQCRB (ubiquinol-cytochrome c reductase binding protein)
- UQCRC2 (ubiquinol-cytochrome c reductase core protein 2)
- PDHX (pyruvate dehydrogenase complex component X)
- CUL3 (cullin 3)
- KYNU (kynureninase)
- POLG2 (DNA polymerase gamma 2, accessory subunit)
- MLYCD (malonyl-CoA decarboxylase)
- MTO1 (mitochondrial tRNA translation optimization 1)
- MMACHC (metabolism of cobalamin associated C)
- HIBCH (3-hydroxyisobutyryl-CoA hydrolase)
- VPS33B (VPS33B late endosome and lysosome associated)
- NDUFAF4 (NADH:ubiquinone oxidoreductase complex assembly factor 4)
- NDUFAF1 (NADH:ubiquinone oxidoreductase complex assembly factor 1)
- NDUFB11 (NADH:ubiquinone oxidoreductase subunit B11)
- SLC52A1 (solute carrier family 52 member 1)
- PNPO (pyridoxamine 5'-phosphate oxidase)
- MRPS22 (mitochondrial ribosomal protein S22)
- SLC25A19 (solute carrier family 25 member 19)
- VIPAS39 (VPS33B interacting protein, apical-basolateral polarity regulator, spe-39 homolog)
- MCCC2 (methylcrotonyl-CoA carboxylase subunit 2)
- WNK1 (WNK lysine deficient protein kinase 1)
- PLVAP (plasmalemma vesicle associated protein)
- UQCC2 (ubiquinol-cytochrome c reductase complex assembly factor 2)
- MCEE (methylmalonyl-CoA epimerase)
- GFM1 (G elongation factor mitochondrial 1)
- TANGO2 (transport and golgi organization 2 homolog)
- GLYCTK (glycerate kinase)
- MMAA (metabolism of cobalamin associated A)
- IBA57 (iron-sulfur cluster assembly factor IBA57)
- MMAB (metabolism of cobalamin associated B)
- NDUFS7 (NADH:ubiquinone oxidoreductase core subunit S7)
